# ZNF598 (zinc finger protein 598, E3 ubiquitin ligase)

Organism: Homo sapiens
Source: ChEA3 tissue library, heart
Content: genes co-expressed with the factor in samples of this tissue

Co-expressed genes (300):
HGS, LZTS2, ARHGDIA, SLC25A39, ADRM1, SHISA5, E4F1, SLC75A1, NME2, R3HDM4, BACC1, GRAMD1A, DLG4, CLCN7, CNPY3, GPAA1, ATXN7L3, CHMP1A, MAP2K2, RPUSD1, GNB2, EXOSC4, AGAP3, TRMT1, PTDSS2,
SLC4A2, SNAPC2, PGAP6, DRG2, PNKP, SCAF1, NUBP2, FKBP8, TMEM184B, CD320, KLF16, EIF6, TRABD, DDX49, NFKBIL1, MED15, STRN4, VARS1, RFNG, PPP1R14B, REXO1, TRAF7, BCAR1, B3GAT3, NOC2L,
SORBS3, MAP1S, BOP1, UNC45A, ATAD3A, ESS2, GIPC1, B4GALT2, REXO4, NCLN, ZMYND19, PSMD3, TPRA1, GPX1, LMAN2, SPATA2L, ZNF444, CTDP1, AKT1, ACD, SLC66A1, B4GALT3, OTUB1, QTRT1, LRFN3,
ZNF408, PUF60, TADA3, RUSC1, EGLN2, FAAP100, TBL3, GAK, RHBDD3, FBXL6, YIF1B, SIRT6, AP1B1, RAB40C, EIF5A, AKAP17A, DPM2, SLC39A1, SLC52A2, COASY, PCBP1, STX5, DPP3, TBC1D10B, SUPT5H,
ARF5, PES1, SART1, LMF2, ZC3H3, LAGE3, CYBA, IMPDH1, NELFB, MAPK7, GLIS2, INTS15, TMEM115, TAF6, ATP13A1, GPR137, GIT1, BRMS1, RBM42, FRMD8, ATP13A2, TRMT61A, YDJC, DUS1L, FAM32A,
RRP7A, PXN, XKR8, KPTN, RUSF1, FBXW9, LMF1, BET1L, ATG4B, ADAT3, GFUS, GRINA, TCIRG1, SCRIB, WDR46, INF2, TRMT2A, PPP1R37, LYPLA2, SMPD2, CLPP, AGPAT1, PPP4C, TNIP2, SLC12A9,
LRRC14, SHKBP1, NADK, MSTO1, SAC3D1, TMEM150A, SLC25A1, MVB12A, PGLS, TPD52L2, HRAS, NHP2, ZDHHC8, INTS1, SZRD1, HDAC10, MOGS, HDAC3, AGTRAP, DRAP1, PFN1, MLST8, EIF3G, TRAPPC14, FBXL19,
CTU2, TSSC4, PAGR1, ITPA, WDR5, RNF126, ZFPL1, LIME1, YKT6, RIC8A, BYSL, PRPF19, EML3, AP2A2, MIER2, ABHD17A, PRELID1, MPDU1, SF3A2, MAP2K1, SURF6, ERF, AP2A1, MRGBP, MPG,
MTA1, RABAC1, RBCK1, EIF4EBP1, PPP1CA, CCM2, C1orf159, CIC, RPS6KA4, CENPT, HDAC7, ARMC6, CD2BP2, CTDNEP1, ABHD12, GDI1, CERS2, CCDC137, SDF4, NUCB1, TELO2, CSNK1D, CDK9, ALG12, AMPD2,
MORC2, MGRN1, EIF3I, ZNF787, MLLT1, LRWD1, STARD3, KCTD17, TRIR, MAZ, SURF2, XAB2, PHRF1, DXO, SLC39A3, DLGAP4, TTLL12, PPP6R1, CDC34, TRPC4AP, DHX34, NACC1, PEX16, KATNB1, VPS37B,
CORO1B, FAM50A, PFKL, NAA10, RGS19, PDCD6, UBALD1, COPE, TBCB, CENPBD2P, CARD19, PIGQ, WRAP73, CCDC86, TP53I13, RARA, TMEM250, BCAP31, KLC2, ANAPC2, SLC25A22, GET4, PISD, PEPD, DNAL4,
SIX5, ARHGEF1, LZTR1, NDOR1, LRFN4, AKT1S1, TFE3, SELENOO, GTF2H4, PEF1, SPATC1L, KLHL17, PLEKHM2, STX10, WDR18, CUTA, RPL29, NR2F6, GMPPA, YIF1A, HGH1, MTCH1, SLC38A10, NT5C, AP2S1
